positive regulation of phospholipase C-activating G protein-coupled receptor signaling pathway
Drosophila melanogaster, Gene Ontology annotations

Any process that activates or increases the frequency, rate or extent of phospholipase C-activating G protein-coupled receptor signaling pathway.

Identifier: GO:1900738
Synonyms: activation of G protein signaling, coupled to IP3 second messenger (phospholipase C activating); activation of G protein signalling, coupled to IP3 second messenger (phospholipase C activating); activation of G-protein coupled receptor signaling pathway coupled to IP3 second messenger; activation of G-protein signaling, coupled to IP3 second messenger (phospholipase C activating); activation of G-protein signalling, coupled to IP3 second messenger (phospholipase C activating); activation of PLC-activating GPCR signaling pathway
Parent terms: is a positive regulation of G protein-coupled receptor signaling pathway; is a regulation of phospholipase C-activating G protein-coupled receptor signaling pathway
Regulates: positively regulates phospholipase C-activating G protein-coupled receptor signaling pathway
Aspect: biological process
Evidence codes: IDA direct assay

Genes annotated directly (2):
- Oct-TyrR (Octopamine-Tyramine receptor): involved in, IDA PMID:8137817
- TyrR (Tyramine receptor): involved in, IDA PMID:16274665
